Basomedial amygdalar nucleus
Mus musculus (genes given as human orthologs), Harmonizome dataset Allen Brain Atlas Adult Mouse Brain Tissue Gene Expression Profiles

Set type: tissue
Association: gene-tissue associations by differential expression of gene across tissues
Measurement: gene expression by in situ hybridization

High expression (477):
ULBP1, HNF1B, SNRNP27, MEIG1, EXOC7, CBR4, BNC1, BCORL1, TEX10, L2HGDH, ACVR2A, CCDC42, SERP2, KLK9, NR2F1, NIFK, BCL2L2, ANKLE2, LSM12, B4GALNT3, CSRNP2, ALG14, LOC102723545, PTBP3, EIF4EBP2,
MCEE, NEGR1, UXS1, PGBD1, TFDP1, SLC2A10, LYPD1, ADGRG6, BRIP1, PRPH2, SLC25A43, EGLN2, SLC30A2, ACTG1, CSTPP1, ZNF613, PTH1R, CHMP2B, HMCN1, SYN2, DIO3, PCSK9, PNMT, ASCC2, PTPN1,
FAM241B, GRHL1, VPS4A, EIF2AK3, KBTBD7, ARL5B, LAMB3, PIF1, POLR2K, ARHGAP19, ZNF250, FGF2, KIF23, MDP1, ACOT12, MACIR, OTULINL, ZNRF2, PEX5, DKC1, EIF2B2, CHIC2, PRR3, ERLEC1, OR2T1,
MMRN1, ZXDC, SMOC1, OXTR, SBSN, GDF1, PRELID2, TAS1R2, KCNU1, RIOK3, NXNL1, AUP1, SLC15A1, AP5M1, PPP1R7, GATB, PCDH19, UCP2, FNDC4, SHCBP1L, MAPK8IP2, AP1G2, TPRG1, NCAM2, MBTD1,
ZFP92, RGL1, XRCC6, SCN5A, VLDLR, RSRC1, POGLUT2, IKZF3, LMAN2L, SLC75A1, FUT2, HTR3A, KRAS, TRAF1, ZNF148, FAM110C, KCNC4, DHRS4, PAK3, PLA2G2C, DCAF7, GPS2, XPO7, GNPAT, NPAT,
PNRC2, TRHR, FBF1, ILKAP, HPS1, CPLX4, SLCO2B1, CDKN2C, ZDHHC6, THBS3, N4BP2L2, TMEM39B, CPA3, PLCZ1, NCF1, CXCR6, CEP15, EPB42, SSBP2, RDH12, VTI1B, VPS28, CNOT9, PTRH2, ILF2,
FOXO1, ABHD17C, CFAP276, ASTN1, CCDC83, GARIN1B, RMND1, PLA2G15, SMPD4, PLA2G5, SHMT1, ATP2B4, DDAH2, RPS6KB1, C6orf141, PCNA, ULK4, EIF4E3, SLC22A24, MBD1, TMEM120B, BTK, NABP2, EFTUD2, MRPL52,
SORBS2, YIPF5, SHPK, ACTN4, EXOSC6, TEKT3, FLOT1, COMMD10, NKAIN2, CHEK1, GALNT16, CRTC2, MTERF4, CAMK2D, PRKAR1A, CHCHD6, SWI5, EXD2, NXPH3, RNF214, PCGF1, WDR76, AP1S1, ARAF, LANCL2,
UBTF, ANKRD61, TFF3, LIME1, MBLAC2, KCTD11, MUC5B, IRF4, RBFOX1, APOOL, TCEAL9, CHD3, RFX3, VPS54, FBXO6, CDH4, EFL1, GABRB1, PCDHGA7, SHTN1, CHL1, VPS16, RAMP1, ALCAM, MXD4,
TSR3, DIABLO, EPS8L1, PRR23A, PPOX, DNAJB11, YAP1, TLX1, CRHR2, CDRT4, FEM1A, FCGR1A, ARHGEF7, HOOK1, NSUN6, CMTR1, TWIST1, CARM1, TRUB1, CD2BP2, TMEM9B, XPOT, TCEAL5, COX7A2, TOMM6,
KCTD6, ARHGEF28, SLC16A14, CRIPT, PCGF6, C12orf57, ABCE1, ANGPT2, THRA, C9orf85, DHRS11, GNPNAT1, HBS1L, TNFAIP3, ENTPD6, HDAC4, SNU13, CYP8B1, ZNF473, PRKCZ, SYTL1, PRR12, SLC2A3, SIGLEC10, SLC52A2,
P2RY12, NRAS, RNF2, CYP3A5, PTPRN, DNAJC16, SSR3, CD68, PDC, FBRSL1, FNDC7, STC2, MIOS, CCL4, DHX30, RBM10, FBXL6, PPP4R3B, ECHDC2, POMK, ZP2, CLK2, SIDT1, TMEM236, SRSF6,
CLDN19, GADL1, PCDH11X, PRR16, IL4R, H2BW2, RHBDD1, ARHGEF16, CADM1, ZDHHC5, ROR1, GPR85, TMEM179, NMT2, TTC28, IL24, PRPH, FBXO22, CCDC25, NOTCH1, BAG2, SAA1, CXCL2, NFU1, GTF2E1,
TMEM9, TRIM35, WFIKKN2, ZRANB3, PLAGL1, NLE1, SLC25A22, PTPN6, GALNT11, CHST1, RETREG2, AMN1, BRINP3, CWC25, IL17B, LY6H, RAB24, ASXL3, TRPC4AP, TM9SF2, COL23A1, KCNV2, FCER2, SERPINA6, MNX1,
EFNB1, GABRA3, VKORC1L1, G3BP2, NME4, FYCO1, POC1A, GTF2F2, NECAB2, NKAP, GMDS, GCM2, CNOT1, PRKCI, SSTR1, RRS1, AP3D1, ZNF846, CLIP4, UCN3, OGFOD1, BUD13, ANKRA2, MPHOSPH6, USP16,
TMEM52B, KCTD4, HNRNPK, SLC44A4, TSPAN13, DDX27, MATR3, TMEM138, GNG2, EFNA1, IGDCC3, HNRNPUL2, KIAA0753, RUNX3, PACS1, PDCD4, TTC14, ZNF706, TBC1D13, LRRC41, IL27, EIF3C, SOAT1, TRIQK, INO80,
ADA, COPZ1, POLR2B, RNF121, LCMT1, CRISPLD1, SLC4A10, SPACA1, RNF224, CPA4, CCNE1, ABCA8, AUTS2, KRT23, CLEC4G, PROZ, AP2A2, ATG10, RCC1, SSX2IP, PAPSS2, CEP20, FBXL16, DSC3, NHSL1,
TSNAX, WTIP, PCDHB1, ACSM5, CEP55, GINS3, PIP5K1B, FGD2, RPUSD1, BLCAP, KLRG1, SLC36A3, EPB41L4B, CD209, DMBT1, TNPO3, CD28, ARF3, RNF167, DYNC1LI1, PECR, CDH16, OR13G1, LPL, SPATC1,
PKP1, TRIM38, NFYB, SPPL3, AASDH, MTF1, HINFP, GSTZ1, DYRK1A, ELK3, MEAF6, MYO9B, SLC35G6, CPNE6, SEC63, RAX, P2RX3, SPRYD4, FETUB, CRB1, CPSF6, RREB1, UHRF2, JPH4, AHR,
SDCBP2, TRPC7

Low expression (666):
FAM78B, UBA7, PALS2, MBOAT1, OR52L1, FMO3, RNF144A, DSCC1, CEBPG, NAGS, CCDC61, CAVIN4, PAQR8, RAB33A, PHF5A, ABCB9, STK33, ZNF567, RBPJL, LTC4S, NMRAL1, KBTBD12, PAK4, OR4K5, PMP22,
SLC20A2, MRPS11, GSR, INAVA, LPAR6, GTPBP8, AGTRAP, CD109, AWAT2, TPRKB, SYT5, FDXACB1, OR10Q1, LETM2, PJVK, TTLL10, LGI4, NUP54, SBK3, AMPD1, A4GALT, PRDX1, MAP7D3, TTK, IMPDH1,
PTGFR, MAGEA10, TMEM95, S100A4, ABCA1, BRDT, PADI2, ZNF251, G6PD, ZCCHC17, CLVS1, CCDC120, FAM163A, BCL6B, TMEM171, ADAMTSL3, UBASH3A, CDADC1, ACSM4, TTF2, SLC25A39, DISP1, H1-6, GEMIN6, PTRH1,
RPRD1B, CIB1, LPO, GOLPH3, OR10J5, RTN4IP1, CDR2L, IMMP2L, SH3TC1, PPP1R21, AZIN2, PIK3AP1, ARHGEF10L, OSTF1, PPP3CC, CENPO, LRRC8C, LRG1, CCL1, MKRN3, C9orf72, HIVEP1, ATXN7, PHLPP1, SAMD10,
TMEM252, MUL1, CLUH, LRIG3, NTRK1, GP2, ODAM, LGI3, HORMAD1, SLC38A2, CDX4, NIF3L1, ZBTB7B, TMEM132C, SNX19, SCNM1, DNAI2, TIFA, DENND6A, ABCC2, GNGT1, TSTD2, DDIT3, SLC16A1, RYK,
KIF13A, SLC38A5, DNAJC5B, TPH1, RHOA, PTGDS, ANXA5, ERVFRD-1, CFL2, CASP8, CCR4, SNUPN, NCF4, SLC35E2B, ITGA5, PCYOX1L, TPST2, NOP10, STK24, DENND5B, CLN6, NTN4, PEAR1, FERMT3, ISCA2,
ANKEF1, PSMA6, PKN3, UROD, PSEN2, SOWAHB, KLK6, ARRDC5, ARID4B, NDUFAF8, NUS1, TMEM250, ADSS1, MRPL18, CLEC10A, LCT, GTSE1, PSTK, ST6GALNAC4, SLAIN2, SERPINB1, ACSS2, CDYL2, USP43, POM121L2,
N4BP3, PRDX4, MCPH1, MVB12A, C6orf120, KLC4, SOS2, MBIP, PRAM1, COMMD1, TALDO1, HAO1, ASB10, KCNK15, TIMM10, METRN, FAM170A, KCNJ10, CCR2, PC, NANOS3, SDAD1, QRICH2, TVP23A, SCGN,
GHDC, DKK4, FANCC, PCBD2, MCM8, HEMGN, ITPR3, APCS, SFXN5, DNAJC25, TMEM71, LIG4, PTGER1, C18orf54, KCNJ8, FGF18, ENPEP, NR1H2, ZSCAN5B, SNAPIN, PLS1, FYB1, COL4A5, ITGA7, SGCZ,
SYNPO2L, ZNF559-ZNF177, RBM48, NIPSNAP2, NRIP2, NOTCH2, BACH2, MAB21L2, LOC390937, CLDN22, SMC6, TEKTL1, GPC2, RCC2, ANO10, ATP6V1H, HCN2, AKAP12, PLCB4, PRPF18, P2RY1, ZAN, KCNA2, FAM227A, CTDSP1,
DTWD2, MXD1, MGST2, ING1, GIP, CARMIL1, CREG2, OR51E1, CNNM2, ZIC5, ATRX, PDCD1, CFH, SUCLG1, GPX2, OGFOD2, KLF15, CHST6, MYO10, RIMOC1, SRPRB, COX7B, PLBD2, VEGFB, MAP3K4,
EIF2S2, TSC22D3, NUDT18, LYPLA1, CHTF18, WDCP, PPTC7, GBGT1, FAF2, SEMA4C, CRYGN, PSMB9, CCM2, SORBS3, SELENBP1, NPHS1, MAF1, PSMC2, COASY, VWA8, APLP2, ZNF790, MORF4L1, ADAMTS7, RDM1,
UBXN1, TANGO6, ITFG2, IFNLR1, EPAS1, FN3K, SYT8, COL13A1, PPP1R14A, SFN, ZNF804B, SPATA3, CHCHD3, FANCD2OS, PUS7L, PCSK7, EML3, VWF, OXA1L, DDX11, ADAD2, OR1J1, DIP2B, GBF1, FHDC1,
SH2D1A, NPC1, LRCH2, NDUFS1, CUBN, ALPI, UBE2U, LAYN, RNF152, PLIN3, EYA3, RNF166, KLHL9, PRND, LLGL1, TST, CLEC4D, DNAH7, SCRN2, SNX9, EPYC, RINT1, ATP8B1, DRC11, CRBN,
TREML1, SAR1B, TJP2, IQCK, B4GALNT2, KIF5A, IFNGR1, PLEKHM3, ZC3H6, OPALIN, REG1B, PPIE, SLC39A13, PSAT1, LOC102723903, ZBTB25, ADPRM, SPESP1, PDCD6IP, IAH1, BCL2L14, ZCRB1, SLC25A42, UGT8, MCCC1,
ITGB1BP1, REG3A, CLEC5A, CARMIL2, CA14, ART3, OBSCN, KCNH8, PHGDH, PIM3, GUSB, FRY, FAN1, TIMM23, OCIAD1, ENO3, CTLA4, FBXO32, SLC1A2, CTNNAL1, CYB5D1, CHCHD10, BSND, COX5A, SACK1C,
HYAL4, PLEKHG3, CPM, PDP2, B3GALNT2, ITGA2, GJB1, TMEM89, LSM1, IGFBP2, TIMP3, TTPA, GPR160, ARHGAP12, CIB3, ODR4, SP1, ULK1, PLSCR5, ACTR5, KRT31, PBDC1, CFAP126, CST8, MRPS28,
ITCH, EOGT, HERC4, SOD3, ITGAD, TPRA1, SUFU, PPA1, ZNF519, PRDM11, KLF3, NFE2L3, GRM6, NEIL1, PDPN, STIP1, P3H2, PTPN13, COL11A2, TUBB1, LDLRAD3, CAPN2, SPACA9, CLDN12, RINL,
ENPP2, PHACTR3, SEPTIN4, LYZ, ADAM23, WDR54, ETFDH, YIPF1, LATS1, CDC50B, ARHGEF10, FASTKD2, SC5D, BLTP3B, ANKUB1, CNTN6, PCDHB11, PSMG2, DIS3, OR4E2, ZSWIM5, PREX2, PHACTR4, DRAM2, TSPAN8,
DGKI, SERPINF1, CDT1, HADHB, OR52B4, ENPP1, TAPBP, NSD2, CD3G, CTSV, MSANTD3, ZMAT1, C9orf50, AGBL2, PLCE1, DEPTOR, TMEM81, DNTTIP2, UBE4A, ANXA4, CREG1, SLC12A3, PTTG1, ORC4, C5orf46,
TPO, CES5A, PPARD, ZDHHC9, ZNF143, SCN1A, MOG, SOX15, LRP2BP, FMNL3, RAD50, JUP, PLEKHD1, KCNIP4, TICRR, TBC1D15, LOC101929469, PTX4, CENPI, FAM135A, PCYT2, TRIM56, ERN1, CD151, TCF7L1,
DOCK11, CLDN11, ASPNAT, CFAP184, MAP4K4, TLCD3B, ATG4A, PKD2L1, SGK1, TMEM65, KIFC3, TOM1L2, MYORG, KIF13B, ITGB1, TMEM238, SEMA3D, CLIC4, ZFP36L2, STXBP3, OAT, FAM169A, REL, CLCN7, MS4A1,
CRYBA2, PIR, RPA2, CCSER2, ISCU, ANXA1, ATG3, SNRNP35, FGD5, PRKCH, KRTCAP3, PNKP, MAP2K6, SERF2, GLUL, ANXA2, MIER1, ANGPTL2, HR, SCN4B, ABHD10, UQCR10, DCK, PKP3, GRHL2,
DEGS1, CEP126, GNB3, GSDME, PREP, TMF1, TRIM66, INPP5A, LTAP1, NDUFAB1, ITGA8, HOXA10, SLC29A2, RASSF4, S100A1, C8G, LOC101928991, RHOF, MXRA8, COX6A1, NDRG1, KNOP1, IFNK, MISO1, UFSP2,
VEGFD, MGP, TRIM6-TRIM34, CCDC191, RNF13, LPCAT1, TCIRG1, SNX14, CPEB2, FRMD4B, POLDIP2, CAVIN1, SYTL2, GRAMD2B, PAQR6, NDUFAF5, TBC1D9B, RASSF9, C8orf82, HACL1, HAUS2, MGAT5, ECHS1, TLR5, SLC25A25,
OLFM4, WIPI1, C8orf74, TXN, NPNT, PRKCD, ELOVL1, CORO6, TRIM72, LMOD2, LGMN, LHFPL6, HAS3, FADS6, CHCHD7, PIDD1, STAMBPL1, NECAP1, HUS1, OR10A2, LOC102723899, METTL26, HAUS1, STARD9, ZNF266,
NDUFB5, HJURP, TNNT2, PDE1C, SLC4A9, SEC24A, CDHR3, MRPS18A, GGCT, ZNF385B, CYP27A1, SPECC1, DCSTAMP, CD300LG, PPP1R27, SACK1D
